Organism: Gallus gallus
Source: miRDB v6.0
Method: targets predicted by MirTarget, scored from 50 to 100; a score above 80 is most likely real

Predicted targets, score 80 to 90 (71):
ACER2, ANKRD12, ARIH1, ASB2, CA13, CHD1, CHD1W, CNOT1, COL22A1, COL4A4, COMP, CREBBP, CREBRF, CRKL, DDX60, ELAVL2, FAM78A, FRA10AC1, GDE1, GFER, GNAT2, GPC1, GUSB, HS1BP3, INTS9,
KCNK9, KCNT2, LEUTX, LOC423119, LSM12, MAFB, MARCHF4, MARVELD2, MBNL2, METTL9, MFF, MKRN4P, MMP16, MRPL53, MYOM2, NAA50, NAALADL2, NOVA1, NUS1, OTUD1, PAFAH1B1, PCOLCE2, PTMA, RBM10, RFX6,
RNH1, RSPH10B, SAMD12, SATB1, SENP8, SH2D4A, SH3D19, SLC26A1, SLCO5A1, SMTNL2, SPPL2C, SSFA2, STX17, THOC7, TLN2, TOX2, TRIM36, TSNARE1, VGLL1, YME1L1, ZBED4

Predicted targets, score 90 to 100 (17):
DAB1 TNFRSF1B VPS13A CNOT7 AZIN1 NOBOX PCDH17 KPNB1 ITGBL1 RALB ZSWIM6 SPATA22 MMEL1 XKR6 UNCX COQ2 C2orf42

Transcript models since retired from RefSeq, score 80 or more (90):
XM_003641125, XM_004934680, XM_004934681, XM_004941125, XM_015272684, XM_015272690, XM_015272699, XM_015272706, XM_015272717, XM_015274382, XM_015274385, XM_015274392, XM_015274396, XM_015274401, XM_015274407, XM_015274411, XM_015274425, XM_015274431, XM_015274436, XM_015274440, XM_015274443, XM_015275443, XM_015276666, XM_015276826, XM_015278701,
XM_015278828, XM_015279011, XM_015279338, XM_015279339, XM_015280493, XM_015280829, XM_015280830, XM_015280831, XM_015280833, XM_015280834, XM_015284534, XM_015284819, XM_015285109, XM_015285110, XM_015285721, XM_015286694, XM_015287081, XM_015287082, XM_015287083, XM_015287084, XM_015287760, XM_015289894, XM_015289895, XM_015289896, XM_015290919,
XM_015290922, XM_015290924, XM_015290931, XM_015290932, XM_015290933, XM_015290934, XM_015290935, XM_015290936, XM_015292274, XM_015292281, XM_015292286, XM_015292292, XM_015292907, XM_015292908, XM_015292909, XM_015292910, XM_015292911, XM_015292912, XM_015292913, XM_015292914, XM_015292915, XM_015292916, XM_015292917, XM_015292918, XM_015292919,
XM_015294532, XM_015294536, XM_015296211, XM_015296683, XM_015296684, XM_015296685, XM_015298873, XM_015298874, XM_015298966, XM_015300462, XM_015300463, XM_415932, XM_417224, XM_420564, XM_425704

microRNA: gga-miR-1808
